Gene list: PMC10148153-mmc1.xlsx-BT474 Trap Vs Wt UP 3 BioReps-Unnamed 22
Species: Homo sapiens
Database: Enrichr library Rummagene signatures
Study: PMC10148153
Set type: gene sets mined from supplementary tables of open-access papers
Resource: https://rummagene.com/

Labelled up (54):
- ABCC1 (ATP binding cassette subfamily C member 1 (ABCC1 blood group))
- ACAP2 (ArfGAP with coiled-coil, ankyrin repeat and PH domains 2)
- ARHGAP12 (Rho GTPase activating protein 12)
- ARHGEF12 (Rho guanine nucleotide exchange factor 12)
- ARHGEF5 (Rho guanine nucleotide exchange factor 5)
- BCAS3 (BCAS3 microtubule associated cell migration factor)
- CCDC9 (coiled-coil domain containing 9)
- CCNT2 (cyclin T2)
- CLN6 (CLN6 transmembrane ER protein)
- COBLL1 (cordon-bleu WH2 repeat protein like 1)
- CTNNA2 (catenin alpha 2)
- CTNND1 (catenin delta 1)
- DSC2 (desmocollin 2)
- EMC8 (ER membrane protein complex subunit 8)
- EPB41L4A (erythrocyte membrane protein band 4.1 like 4A)
- EPB41L4B (erythrocyte membrane protein band 4.1 like 4B)
- ERBB2 (erb-b2 receptor tyrosine kinase 2)
- GAB1 (GRB2 associated binding protein 1)
- GAB2 (GRB2 associated binding protein 2)
- GAB4 (GRB2 associated binding protein family member 4)
- GRB10 (growth factor receptor bound protein 10)
- GRB2 (growth factor receptor bound protein 2)
- JPH1 (junctophilin 1)
- JUP (junction plakoglobin)
- KRT6A (keratin 6A)
- KRT6B (keratin 6B)
- KRT6C (keratin 6C)
- MAT1A (methionine adenosyltransferase 1A)
- MGST3 (microsomal glutathione S-transferase 3)
- MLST8 (MTOR associated protein MLST8)
- MRPL53 (mitochondrial ribosomal protein L53)
- NOL6 (nucleolar protein 6)
- NUDT16 (nudix hydrolase 16)
- PHKA1 (phosphorylase kinase regulatory subunit alpha 1)
- PIK3R2 (phosphoinositide-3-kinase regulatory subunit 2)
- PKM (pyruvate kinase M1/2)
- POLDIP2 (DNA polymerase delta interacting protein 2)
- PPP2R5C (protein phosphatase 2 regulatory subunit B'gamma)
- RASA2 (RAS p21 protein activator 2)
- RNF213 (ring finger protein 213)
- SACK1B (scaffolding CK1 anchoring protein B)
- SCRIB (scribble planar cell polarity protein)
- SHB (SH2 domain containing adaptor protein B)
- SHC1 (SHC adaptor protein 1)
- SHISA2 (shisa family member 2)
- SLC12A2 (solute carrier family 12 member 2)
- SLC12A7 (solute carrier family 12 member 7)
- SLC3A2 (solute carrier family 3 member 2)
- SLC43A2 (solute carrier family 43 member 2)
- SLITRK6 (SLIT and NTRK like family member 6)
- SNAP23 (synaptosome associated protein 23)
- TNRC18 (trinucleotide repeat containing 18)
- VAV2 (vav guanine nucleotide exchange factor 2)
- ZNF420 (zinc finger protein 420)
